Organism: Homo sapiens
Source: Harmonizome dataset GO Biological Process Annotations 2025
Set type: biological process
Association: gene-biological process associations from curated gene annotations
Measurement: association by literature curation

Genes (18):
UPF1, ZFP36L2, MOV10, ZC3H12A, DND1, TRIM71, PUM2, ZC3H12D, RC3H1, DHX36, KHSRP, RBM24, TARDBP, ZFP36, CPEB3, ZFP36L1, PLEKHN1, PUM1

Set: 3'-UTR-mediated mRNA destabilization
An mRNA destabilization process in which one or more RNA-binding proteins associate with the 3'-untranslated region (UTR) of an mRNA. (Gene Ontology, GO_0061158)
Link: http://amigo.geneontology.org/amigo/term/GO:0061158
